# Chromosome 5q Deletion Syndrome

Organism: Homo sapiens
Source: miEAA, HMDD precursor

microRNAs (2):
hsa-mir-146a, hsa-mir-145
